respiratory growth: decreased rate
Candida albicans SC5314, Candida Genome Database phenotype annotations

Growth while utilizing a nonfermentable carbon source.

Child terms with annotated genes: respiratory growth: decreased rate (glycerol) (1)

Genes whose perturbation gives this phenotype (3):
- DPB4 (DNA polymerase epsilon noncatalytic subunit): null, homozygous diploid, classical genetics PMID:24450762
- HFL1 (DNA polymerase epsilon noncatalytic subunit): null, homozygous diploid, classical genetics PMID:24450762
- RBF1 (Rbf1p): null, homozygous diploid, classical genetics PMID:24450762

Further genes annotated to more specific terms (1):
- MRS4 (Fe(2+) transporter)
